Relations of Homo sapiens PCDHGA3 in curated interaction databases, through Pathway Commons

PCDHGA3 interacts with CUL7 (BioGRID) [PMID 31343991]; EGFR (BioGRID) [PMID 28065597]; KCNA4 (BioGRID) [PMID 33961781]; PCDHGA4 (BioGRID) [PMID 33961781]; PCDHGA9 (BioGRID) [PMID 33961781]; SPCS1 (BioGRID) [PMID 33961781].